GO term: MBF transcription complex
Species: Candida albicans SC5314
Database: Gene Ontology annotations
Description: A protein complex that binds to the Mlu1 cell cycle box (MCB) promoter element, consensus sequence ACGCGN, and is involved in regulation of transcription during the G1/S transition of the cell cycle. In Saccharomyces, the complex contains a heterodimer of the DNA binding protein Mbp1p and the activator Swi6p, and is associated with additional proteins known as Nrm1p, Msa1p, and Msa2p; in Schizosaccharomyces the complex contains Res1p, Res2p, and Cdc10p.
Identifier: GO:0030907
Synonyms: DSC1 transcription factor complex; MBF; Mlu1-box binding factor
Parent terms: is a RNA polymerase II transcription regulator complex
Aspect: cellular component
Evidence codes: IBA biological aspect of ancestor; IEA electronic annotation

Genes annotated directly (4):
- MBP1 (transcription factor): part of, IBA
- CAALFM_C205860CA (uncharacterized protein): part of, IBA
- SWI4 (SBF complex DNA-binding subunit): part of, IEA; IBA
- SWI6 (transcriptional regulator): part of, IBA
